Set: major affective disorder
Species: Homo sapiens
Database: Enrichr library OMIM Expanded
Set type: genes associated with a disease
Resource: http://www.omim.org/downloads

Genes (87):
- CREB1 (cAMP responsive element binding protein 1)
- GNAQ (G protein subunit alpha q)
- CSNK2A2 (casein kinase 2 alpha 2)
- AIP (AHR interacting HSP90 co-chaperone)
- ADCY5 (adenylate cyclase 5)
- MAFD6 (Major affective disorder 6)
- SMAD1 (SMAD family member 1)
- ADRB2 (adrenoceptor beta 2)
- MAFD3 (Major affective disorder 3, early onset)
- PTK2 (protein tyrosine kinase 2)
- CTNNB1 (catenin beta 1)
- CREBBP (CREB binding lysine acetyltransferase)
- MAFD8 (Major affective disorder-8, susceptibility to)
- SLC6A3 (solute carrier family 6 member 3)
- TSHB (thyroid stimulating hormone subunit beta)
- NCOR2 (nuclear receptor corepressor 2)
- PTPRK (protein tyrosine phosphatase receptor type K)
- MAFD4 (Major affective disorder 4)
- GNAI2 (G protein subunit alpha i2)
- KPNA2 (karyopherin subunit alpha 2)
- HNF1B (HNF1 homeobox B)
- JAK2 (Janus kinase 2)
- DRD2 (dopamine receptor D2)
- CAV3 (caveolin 3)
- IGF1R (insulin like growth factor 1 receptor)
- FUS (FUS DNA/RNA binding protein)
- POU2F1 (POU class 2 homeobox 1)
- JAK1 (Janus kinase 1)
- PIK3R1 (phosphoinositide-3-kinase regulatory subunit 1)
- HSP90AA1 (heat shock protein 90 alpha family class A member 1)
- CAV1 (caveolin 1)
- RELA (RELA proto-oncogene, NF-kB subunit)
- XBP1 (X-box binding protein 1)
- GIPC1 (GIPC PDZ domain containing family member 1)
- ADCY1 (adenylate cyclase 1)
- CGA (glycoprotein hormones, alpha polypeptide)
- ARNT (aryl hydrocarbon receptor nuclear translocator)
- PPARA (peroxisome proliferator activated receptor alpha)
- CTBP1 (C-terminal binding protein 1)
- APC (APC regulator of Wnt signaling pathway)
- FOS (Fos proto-oncogene, AP-1 transcription factor subunit)
- NFKB1 (nuclear factor kappa B subunit 1)
- VIPR1 (vasoactive intestinal peptide receptor 1)
- CRHR1 (corticotropin releasing hormone receptor 1)
- EGFR (epidermal growth factor receptor)
- PPP2CA (protein phosphatase 2 catalytic subunit alpha)
- GTF2B (general transcription factor IIB)
- GNAS (GNAS complex locus)
- NR2F1 (nuclear receptor subfamily 2 group F member 1)
- CEBPA (CCAAT enhancer binding protein alpha)
- NHERF1 (NHERF family PDZ scaffold protein 1)
- ARHGEF4 (Rho guanine nucleotide exchange factor 4)
- HNF1A (HNF1 homeobox A)
- DRD1 (dopamine receptor D1)
- PTPRU (protein tyrosine phosphatase receptor type U)
- CSNK2A1 (casein kinase 2 alpha 1)
- CXCR2 (C-X-C motif chemokine receptor 2)
- PTGIR (prostaglandin I2 receptor)
- HDAC2 (histone deacetylase 2)
- HNF4A (hepatocyte nuclear factor 4 alpha)
- PRKACA (protein kinase cAMP-activated catalytic subunit alpha)
- PTPN13 (protein tyrosine phosphatase non-receptor type 13)
- ADORA2A (adenosine A2a receptor)
- IQGAP1 (IQ motif containing GTPase activating protein 1)
- RGS18 (regulator of G protein signaling 18)
- PLAG1 (PLAG1 zinc finger)
- THRA (thyroid hormone receptor alpha)
- CDK1 (cyclin dependent kinase 1)
- HMGA2 (high mobility group AT-hook 2)
- LHCGR (luteinizing hormone/choriogonadotropin receptor)
- STAT3 (signal transducer and activator of transcription 3)
- ADCY2 (adenylate cyclase 2)
- OPRD1 (opioid receptor delta 1)
- CDX2 (caudal type homeobox 2)
- AXIN2 (axin 2)
- MEN1 (menin 1)
- AKAP13 (A-kinase anchoring protein 13)
- BUB1 (BUB1 mitotic checkpoint serine/threonine kinase)
- TFAP2A (transcription factor AP-2 alpha)
- MAFD9 (Major affective disorder-9, susceptibility to)
- LHB (luteinizing hormone subunit beta)
- CCND1 (cyclin D1)
- MAFD2 (major affective disorder 2)
- AHR (aryl hydrocarbon receptor)
- MAFD5 (Major affective disorder 5)
- TSHR (thyroid stimulating hormone receptor)
- EP300 (EP300 lysine acetyltransferase)
